Treacher Collins syndrome 2
Rattus norvegicus, Rat Genome Database disease ontology annotations

A Treacher Collins syndrome that has material basis in heterozygous mutation in the POLR1D gene on chromosome 13q12.

Identifier: DOID:0080790
Synonyms: POLR1D-RELATED CONDITION; TCS2
Parent terms: is a autosomal recessive disease; is a Treacher Collins syndrome
Evidence codes: ISO sequence orthology

Genes annotated directly (1):
- Polr1d (RNA polymerase I and III subunit D): ISO from OMIM; ISO from ClinVar PMID:21131976
